# regulation of protein localization to membrane

Organism: Gallus gallus
Source: Gene Ontology annotations
Aspect: biological process
Evidence codes: IBA biological aspect of ancestor

Any process that modulates the frequency, rate or extent of protein localization to membrane.

Genes annotated directly: involved in, IBA (4):
- GPC1 (glypican 1)
- GPC3 (glypican 3)
- GPC2 (glypican 2)
- GPC5 (glypican 5)

Further genes annotated to more specific terms (83):
NETO2, PRKCI, VIL1, PARK2, RAMP3, MESDC2, ARHGEF16, MAPKAPK3, PKDCCA, GPC4, ITGA3, LYPLAL1, ITGB1, SDC4, SPTBN1, CSK, PGRMC1, FZD9, VTI1B, TRAF6, LDLRAP1, PID1, SQSTM1, LRP4, VPS4A,
CD81, DPP10, GSN, ABI3, LAMA1, ZDHHC5, NETO1, WNK4, AGR2, LRP1, STAC, LAMB1, IFT27, EPHA3, NBEA, ZDHHC7, LRRC15, ADAM10, CNST, RACK1, PICALM, LOC107050760, GRK2, CLTC, ACSL3,
ARF6, OSGIN1, MUSK, PDZK1P1, EPHA2, ATP2B4, OGT, CAMK2D, LYPLA1, ATP2C1, EGFR, TNFAIP6, BCL2L1, LOC107051449, TMBIM1, LZTFL1, DLG1, CIB1, DAB2, HRAS, TMEM59, PPP2R5A, GPER1, RHOQ, LGALS3,
CPLX1, SFN, ZDHHC2, KIF5B, PKP1, CDH2, CAMK2G, VAMP4

Identifier: GO:1905475
Synonyms: regulation of protein localisation in membrane; regulation of protein localization in membrane
Parent terms: is a regulation of protein localization; is a regulation of cellular localization
Regulates: regulates protein localization to membrane
Child terms with annotated genes: regulation of neurotransmitter receptor localization to postsynaptic specialization membrane (8); regulation of exocytic insertion of neurotransmitter receptor to postsynaptic membrane (1); regulation of postsynaptic density protein 95 clustering (1); regulation of protein localization to plasma membrane (57); regulation of protein localization to ciliary membrane (4); regulation of receptor clustering (9); negative regulation of protein localization to membrane (22); positive regulation of protein localization to membrane (41)
